Phenotype: increased susceptibility to Riboviria infection induced morbidity/mortality
Species: Mus musculus
Database: Mouse Genome Informatics, Mammalian Phenotype annotations of single-gene genotypes
Description: increased likelihood that an organism will display the expected moribund state caused by a Riboviria iinfection or from components of or toxins produced by a virus from this Realm
Identifier: MP:0031024
Synonyms: decreased resistance to Riboviria infection induced morbidity/mortality; increased sensitivity to Riboviria infection induced morbidity/mortality
Parent terms: is a increased susceptibility to viral infection induced morbidity/mortality; is a increased susceptibility to Riboviria infection
Child terms with annotated genes: increased susceptibility to Picornaviridae infection induced morbidity/mortality (9); increased susceptibility to Togaviridae infection induced morbidity/mortality (1); increased susceptibility to Flaviviridae infection induced morbidity/mortality (8); increased susceptibility to Orthomyxoviridae infection induced morbidity/mortality (14); increased susceptibility to Coronaviridae infection induced morbidity/mortality (15); increased susceptibility to Paramyxoviridae infection induced morbidity/mortality (1)

Genes whose perturbation gives this phenotype (18):
- Xaf1 (XIAP associated factor 1): Xaf1<em2.1Cya>/Xaf1<em2.1Cya> PMID:37595039
- Zup1 (zinc finger containing ubiquitin peptidase 1): Zup1<em1Lisi>/Zup1<em1Lisi> PMID:38460305
- Ifit1 (interferon-induced protein with tetratricopeptide repeats 1): Ifit1<tm1(KOMP)Vlcg>/Ifit1<tm1(KOMP)Vlcg> PMID:21642987
- Cimap2 (ciliary microtubule associated protein 2): Cimap2<Retro>/Cimap2<Retro> PMID:25883318
- Zc3h7ait: Zc3h7ait<em1Caox>/Zc3h7ait<em1Caox> PMID:31036902
- Lrrc55os (leucine rich repeat containing 55, opposite strand): Lrrc55os<em1Caox>/Lrrc55os<em1Caox> PMID:31213650
- Sfn (stratifin): Sfn<tm1Mak>/Sfn<tm1Mak> PMID:21205887
- Ddx60 (DExD/H box helicase 60): Ddx60<tm1b(EUCOMM)Wtsi>/Ddx60<tm1b(EUCOMM)Wtsi> PMID:25981042
- Gsdmd (gasdermin D): Gsdmd<em1Flv>/Gsdmd<em1Flv> PMID:28636595
- Trim41 (tripartite motif-containing 41): Trim41<tm1Caox>/Trim41<tm1Caox> PMID:33640899
- Nlrp6 (NLR family, pyrin domain containing 6): Nlrp6<tm1Flv>/Nlrp6<tm1Flv> PMID:28636595
- Tyk2 (tyrosine kinase 2): Tyk2<tm3.1Biat>/Tyk2<tm3.1Biat> PMID:22723949; Tyk2<tm1Biat>/Tyk2<tm1Biat> PMID:22723949
- Ifit2 (interferon-induced protein with tetratricopeptide repeats 2): Ifit2<tm1.1Gcs>/Ifit2<tm1.1Gcs> PMID:22615570; Ifit2<tm1.1Gcs>/Ifit2<+> PMID:22615570
- Nlrp9b (NLR family, pyrin domain containing 9B): Nlrp9b<em1Flv>/Nlrp9b<em1Flv> PMID:28636595
- Ubl7 (ubiquitin-like 7 (bone marrow stromal cell-derived)): Ubl7<em1Fanm>/Ubl7<em1Fanm> PMID:36943869
- Neurl3 (neuralized E3 ubiquitin protein ligase 3): Neurl3<em1Luda>/Neurl3<em1Luda> PMID:35792897
- Prf1 (perforin 1 (pore forming protein)): Prf1<tm1Sdz>/Prf1<tm1Sdz> PMID:15069016
- Ifngr1 (interferon gamma receptor 1): Ifngr1<tm1Agt>/Ifngr1<tm1Agt> PMID:8456301

Further genes annotated to more specific terms (37):
Dpp4 Stat1 Muc4 Selenok Gt(ROSA)26Sor Myd88 Sertad3 Egfr Stat2 Cgas Sarm1 Hcfc2 Plat Serpine1 Ptgdr Dhx58 Mavs Bpifa1 Lst1 Ccr1 Socs4 Tlr3 Ifitm3 Mmp9 Trim35
Irf7 Ace2 Ccr2 Ticam1 Trim65 Ifnar1 Il36g Ncr1 Il34 Ebi3 Ifng Rigi
